Organism: Caenorhabditis elegans
Source: Gene Ontology annotations
Aspect: biological process
Evidence codes: IGI genetic interaction; IMP mutant phenotype

Genes annotated directly (28):
- bli-1 (Cuticle collagen bli-1): involved in, IMP (happens during WBls:0000050) PMID:12619137
- bli-3 (Dual oxidase 1): involved in, IMP (happens during WBls:0000050) PMID:12619137; IGI with mlt-7 PMID:19406744; IMP PMID:23028364
- bli-5 (Kunitz-type protein bli-5): involved in, IMP (happens during WBls:0000050) PMID:12619137; IMP PMID:16500660; IMP PMID:19716386
- bli-6 (Nematode cuticle collagen N-terminal domain-containing protein): involved in, IMP PMID:3744028
- col-19 (Cuticle collagen 19): involved in, IMP (happens during WBls:0000050) PMID:12619137
- dpy-10 (Cuticle collagen dpy-10): involved in, IMP (happens during WBls:0000050) PMID:12619137
- dpy-11 (Thioredoxin-related transmembrane protein 1): involved in, IMP (happens during WBls:0000050) PMID:12619137
- dpy-13 (Cuticle collagen dpy-13): involved in, IMP (happens during WBls:0000050) PMID:12619137
- dpy-17 (Cuticle collagen dpy-17): involved in, IMP (happens during WBls:0000050) PMID:12619137
- dpy-18 (Prolyl 4-hydroxylase subunit alpha-1): involved in, IMP (happens during WBls:0000050) PMID:12619137
- dpy-2 (Cuticle collagen dpy-2): involved in, IMP (happens during WBls:0000050) PMID:12619137
- dpy-3 (Nematode cuticle collagen N-terminal domain-containing protein): involved in, IMP (happens during WBls:0000050) PMID:12619137; IGI with sqt-3, WB:WBVar00144987, WB:WBVar00145051, WB:WBVar00145052 PMID:15579684; IMP PMID:15579684
- dpy-31 (Zinc metalloproteinase dpy-31): involved in, IMP PMID:15579684
- dpy-4 (Nematode cuticle collagen N-terminal domain-containing protein): involved in, IMP (happens during WBls:0000050) PMID:12619137
- dpy-5 (Cuticle collagen dpy-5): involved in, IMP (happens during WBls:0000050) PMID:12619137
- dpy-7 (Cuticle collagen dpy-7): involved in, IMP (happens during WBls:0000050) PMID:12619137
- dpy-8 (Nematode cuticle collagen N-terminal domain-containing protein): involved in, IMP (happens during WBls:0000050) PMID:12619137
- duox-2 (NAD(P)H oxidase (H2O2-forming)): involved in, IMP (happens during WBls:0000050) PMID:12619137
- mlt-10 (Molting protein mlt-10): involved in, IMP PMID:20335506
- mlt-11 (Papilin): involved in, IMP PMID:16122351
- mlt-7 (Peroxidase mlt-7 light chain): involved in, IGI with bli-3 PMID:19406744; IMP PMID:19406744
- rol-6 (Cuticle collagen rol-6): involved in, IMP PMID:8174767
- sqt-1 (Cuticle collagen sqt-1): involved in, IMP (happens during WBls:0000050) PMID:12619137
- sqt-2 (Nematode cuticle collagen N-terminal domain-containing protein): involved in, IMP (happens during WBls:0000050) PMID:12619137
- sqt-3 (Collagen triple helix repeat protein;Cuticle collagen 1): involved in, IMP (happens during WBls:0000050) PMID:12619137
- tpst-1 (Protein-tyrosine sulfotransferase A): involved in, IGI with rol-6 PMID:15620690; IMP PMID:15620690
- trpp-3 (Trafficking protein particle complex subunit 3 homolog): involved in, IMP (happens during WBls:0000050) PMID:12619137
- tsp-15 (Tetraspanin-15): involved in, IMP PMID:15454573; IMP PMID:23028364

GO term: cuticle development involved in collagen and cuticulin-based cuticle molting cycle
Synthesis and deposition of a collagen and cuticulin-based noncellular, hardened, or membranous secretion from an epithelial sheet, occurring as part of the molting cycle. An example of this process is found in Caenorhabditis elegans.
Identifier: GO:0042338
Parent terms: is a collagen and cuticulin-based cuticle development; part of molting cycle, collagen and cuticulin-based cuticle
